Gene list: HuH-7
Species: Homo sapiens
Database: Harmonizome dataset GDSC Cell Line Gene Expression Profiles
Description: HuH-7 is a well differentiated hepatocyte derived cellular carcinoma cell line that was originally taken from a liver tumor in a 57-year-old Japanese male in 1982. The line was established by Nakabayshi, H. and Sato, J. HuH-7 is an immortal cell line of epithelial-like tumorigenic cells. It usually grow in 2D monolayers. (Experimental Factor Ontology, EFO_0005384)
Set type: cell line
Association: gene-cell line associations by differential expression of gene across cell lines
Measurement: gene expression by microarray

High expression (314):
HPX, NUBPL, HAMP, ANGPTL3, MASP1, RCE1, EBP, CCS, B3GNT1, CCDC86, TIMM10, PC, DPP3, ACF, EPO, RPS6KA3, GAMT, YIF1A, AMBP, PPP6R2, RBM4, SERPINF2, CPB2, KNG1, SLC29A2,
PPP1CA, RAD9A, RPS6KB2, AFP, ARHGAP5, TIMM17B, NIPSNAP1, SLC30A10, CREB3L2, MRPL11, AKR1D1, TM4SF5, APOA2, TMEM161A, PRPF19, ASGR2, HABP2, FADS2, DUSP9, BRMS1, VTN, TMEM109, MPST, THBS4, AGTR1,
ZNF444, RAB1B, TTR, APOB, APOM, CCR6, SLC35D2, ITIH2, SERPINC1, ALB, UGT2B4, PLG, ARG1, SCFD1, FURIN, SLC35A2, NAT8, SULT2A1, SUV39H1, TMX2, SERPING1, CLP1, RGN, AGFG2, ARSL,
APOA1, ATP2B2, DDB1, SLC43A1, GPC3, CHKA, AHSG, PAH, APOC1, MID1IP1, KDM2A, HMGCS1, SERPINA6, FRAT2, MSRB1, RBP4, TF, ELP1, ASGR1, F10, ENPP1, CEBPA, TMEM160, NDUFS8, SLC2A8,
ADH6, CALM3, SERPIND1, SLC17A2, GC, F2, SPINK1, MBL2, IGSF1, ARID3A, SOAT2, ORM1, XKR8, AIP, APOC3, FGB, ADH5, WDR18, LIPC, C8A, MBNL3, PROZ, C5, OSBP, ABCC6,
FGFR3, SERPINA1, FGFR4, TUBB4B, SLC39A14, DHCR7, AMT, SLC35D1, MVD, GANAB, SEMA6B, PCYT2, AGT, PON1, APOH, KIF1C, SLC7A10, FEN1, PROC, MGST2, ABCG5, PKDREJ, NDUFA13, BMP2, FGA,
A2M, POP7, CIDEB, SKP2, FRAT1, SH3TC1, ACAA1, SERPINA5, CA5A, SELENOP, FABP1, SEMA4G, LIN7C, CDC34, MPHOSPH10, TLE1, MSMO1, TACC1, COPE, COL2A1, DBI, PCOLCE2, CDC25A, FGG, SLC38A3,
GGCX, MED22, NDUFB11, TMPRSS6, LAPTM4B, CLU, TOMM40, CSPP1, MAOB, H2BC12, UGT2B28, SLC25A1, MATN3, NCOA2, CCL20, FASN, DCUN1D4, TMEM97, SERPINA4, ITIH1, F5, MTFR1, GRWD1, FBXW10B, LRRC61,
NDUFV1, TFR2, MAN1A1, F13B, RRBP1, MEP1A, CD7, MMD, GBA3, AP1B1, CCT7, HNF1A, IPO4, APOC2, F7, ENTPD5, MYH4, ISOC2, ZNF764, KLC2, MEPE, NUFIP1, PRMT1, DCAF10, PMPCA,
GYG2, SPTAN1, GATA4, PRKD1, LGALS2, UMOD, HIC2, POLR2E, PITPNM1, CYP1A1, HHEX, ABCD3, SEC13, LETM1, GINS4, SARDH, BRDT, FOXA2, ACAT2, LZTS3, IGF2, ARPC4, FNDC3B, LGSN, CPN2,
PSMB6, C4BPA, UPF1, WFS1, MRPL41, CORO1B, OR2H2, ZCCHC4, NOP56, PLCXD1, NR1H4, TRIM24, NR5A2, LRP5, REEP4, DHCR24, CGA, THOP1, POLRMT, PRMT7, NSFL1C, NPC1L1, CTSE, APOE, TREX2,
CKAP4, SLC16A8, ZBTB5, BHMT, CKB, CIDEC, ONECUT1, PCSK6, ZG16, ZNHIT1, SERPINA10, AGPAT2, CDC42, PDSS2, PFAS, SNRPB, TBL1X, HPN, ERF, HP, NELFB, CFH, EMC6, ENDOG, SEC31A,
MED27, MIA2, FST, DIMT1, GALT, RHBDD3, MCAM, SMARCD1, STARD7, HNRNPAB, CDX4, ATP2B1, PIGZ, CDC42EP1

Low expression (199):
VPS41, CDK5RAP3, RPS6KA5, EPM2A, CCNL1, PEX11B, MAP3K5, KIF3A, ABR, URGCP, LPXN, ZBTB1, SARS1, SLC25A12, ADNP, WWC3, NCBP2, IDS, THBS3, DTX2P1-UPK3BP1-PMS2P11, DCAKD, SATL1, PRPS2, SS18, OGA,
COQ9, STX6, EXOC1, FUT8, SUPT7L, EZH1, ITSN2, SPG21, SLC41A3, LARP7, EXOC5, ITGB1BP1, BTBD7, YAF2, PDCD6, KATNIP, ZSCAN31, KIF1A, MINDY2, DR1, GRIK5, PFKP, DMTF1, YIPF4, FEM1C,
AIMP1, MTMR12, UST, BRD7, HTATSF1, LRFN4, SNIP1, CRIPT, BNIP2, PSMB9, MSH5, WDR47, TFAP2A, ZC3H11A, PJA1, SLK, APOOL, DYNC2I1, ZCWPW1, MBTD1, UCN, UFC1, PLAAT1, SETDB1, MAP4K5,
BLZF1, PMS2P3, RAB36, ANKRD49, ATG16L1, NACA2, FGF12, WASHC3, IRF9, NUDT3, AMZ2, PMS2P2, SGPP1, PDCD10, ABCC1, RNF111, NIPSNAP2, SH3YL1, CREBBP, USP8, COX7A2L, POGZ, EDA, RASA1, ATP6V1H,
KIAA1217, STK38, IRF7, SETD4, FANCC, MICA, ICE1, IFI35, RUNX3, STAMBP, ZNF33B, CTBP2, WARS2, MAN1A2, SUCLA2, TARBP1, ARL6IP5, PAQR6, CARF, SH3BGRL, SHOC2, PAQR4, PIGC, ATP1A2, PLCL2,
CHMP5, PLP2, DYRK1A, NOD1, OR7E47P, POT1, RCOR3, HMGN4, EFL1, PTPN13, GPR137B, INPP4B, NSMAF, RPS6KA2, ZDHHC13, RBM48, HSF2BP, RAVER2, IGBP1, FASTKD2, HK1, AACS, PGK1, PEX12, RDH14,
ZNF26, ST3GAL4, TANC2, REV1, VPS4B, CDYL, ZNF322P1, KAT5, ATXN3, MCTS1, FMO4, MAPK11, CNNM4, AGGF1, TOX, GTF3C3, PDP1, PIGV, DDX50, SMC6, SYNPO2, CD82, RRN3, SLC35F2, ATG10,
USP21, LIPE, GPR135, HNRNPH2, DCTD, SIGLEC6, STX16, WDR7, SAXO6, P2RY1, PRNP, POLR3C, ZNF195, NCK1, LINC00339, TENT4A, RPE, SPRR1A, NECAP2, EGR3, POLM, CEPT1, COMMD10, TMEM14B
